Disease: Wiedemann-Rautenstrauch syndrome
Species: Mus musculus
Database: Alliance of Genome Resources disease annotations
Description: A progeroid syndrome that is characterized by intrauterine growth retardation, failure to thrive, short stature, a progeroid appearance, hypotonia, and variable mental impairment and that has material basis in compound heterozygous mutation in the POLR3A gene on chromosome 10q22.
Identifier: DOID:0081333
Synonyms: neonatal progeroid syndrome; neonatal pseudo-hydrocephalic progeroid syndrome; WDRTS; WIEDEMANN-RAUTENSTRAUCH-LIKE PROGEROID SYNDROME
Parent terms: is a autosomal recessive disease; is a progeroid syndrome; is a progeria; is a Fetal Growth Retardation
Evidence codes: IEA electronic annotation

Associated genes (1):
- Polr3a (polymerase (RNA) III (DNA directed) polypeptide A): implicated via orthology, IEA based on POLR3A (Hsa)
